TMEM106C (Homo sapiens): relations recorded in MSigDB transcription factor motif sets

TMEM106C has its expression controlled by ESR1; NRF1; TCF3.